# H2L

Organism: Caenorhabditis elegans
Source: Alliance of Genome Resources curated wild-type expression

Seam hyopdermal cell, postemb. blast cell, L1 deirid socket

Genes expressed here (12):
- hbl-1 (C2H2-type domain-containing protein;Hunchback-like protein): (Nematoda Life Stage, in situ reporter) PMID:9917360
- ceh-13 (Homeobox protein ceh-13): (Nematoda Life Stage, immunohistochemistry) PMID:10068646
- peb-1 (FLYWCH-type zinc finger-containing protein peb-1): (Nematoda Life Stage, immunohistochemistry) PMID:15581870
- egl-18 (Putative transcription factor egl-18): (Nematoda Life Stage, in situ reporter) PMID:23633508
- lon-3 (Cuticle collagen lon-3): (Nematoda Life Stage, in situ reporter) PMID:12019225
- lin-14 (Protein lin-14): (Nematoda Life Stage, immunohistochemistry) PMID:2922060; (Nematoda Life Stage, immunohistochemistry) PMID:1916265
- lin-22 (Helix-loop-helix protein lin-22): (L2 larva Ce, RNA in situ) PMID:29108019
- cdh-3 (Cadherin-3): (Nematoda Life Stage, in situ reporter) PMID:9012534
- rnt-1 (Runt-related transcription factor rnt-1): (Nematoda Life Stage, in situ reporter) PMID:16236764
- cye-1 (G1/S-specific cyclin-E): (Nematoda Life Stage, immunohistochemistry) PMID:12606285
- nhr-168 (Nuclear Hormone Receptor family): (Nematoda Life Stage, in situ reporter) PMID:11997343
- ceh-16 (Homeobox protein engrailed-like ceh-16): (Nematoda Life Stage, in situ reporter) PMID:15659483

Identifier: WBbt:0004764
Parent terms: is a seam cell; is a embryonic cell; is a H cell
